# oral candidiasis

Organism: Rattus norvegicus
Source: Rat Genome Database disease ontology annotations
Evidence codes: ISO sequence orthology

A candidiasis that involves fungal infection of the mucous membrane of the mouth by Candida species, which is characterized by thick white or cream-colored deposits on inflamed mucosal membranes.

Genes annotated directly (8):
- Cebpb (CCAAT/enhancer binding protein beta): susceptibility, ISO PMID:26317211
- Dock8 (dedicator of cytokinesis 8): ISO from ClinVar
- Glb1 (galactosidase, beta 1): ISO from ClinVar PMID:25741868
- Il23a (interleukin 23 subunit alpha): severity, ISO PMID:19204111
- Lcn2 (lipocalin 2): ISO PMID:24343647
- Ltf (lactotransferrin): ISO from CTD PMID:16640825
- Stat3 (signal transducer and activator of transcription 3): ISO from ClinVar
- Zc3h12a (zinc finger CCCH type containing 12A): ISO PMID:26320658

Shown not to apply (1):
- Lcn2 : no association, ISO PMID:24343647

Identifier: DOID:14262
Synonyms: candidiasis of mouth; Oral Candidiases; Oral Moniliases; Oral Moniliasis; oral thrush; Thrush
Parent terms: is a candidiasis; is a mouth disease
